Organism: Homo sapiens
Source: Enrichr library GTEx Tissues V8 2023
Set type: genes expressed above or below average in a tissue or tissue sample
Resource: https://gtexportal.org/home/

Up-regulated or higher (100):
- ACTG2 (actin gamma 2, smooth muscle)
- ATP2B4 (ATPase plasma membrane Ca2+ transporting 4)
- BAG2 (BAG cochaperone 2)
- BMP3 (bone morphogenetic protein 3)
- BMPR1A (bone morphogenetic protein receptor type 1A)
- BTC (betacellulin)
- C3orf80 (chromosome 3 open reading frame 80)
- CACNA1C (calcium voltage-gated channel subunit alpha1 C)
- CACNA1H (calcium voltage-gated channel subunit alpha1 H)
- CDK8 (cyclin dependent kinase 8)
- CHRDL2 (chordin like 2)
- CHRM2 (cholinergic receptor muscarinic 2)
- COL24A1 (collagen type XXIV alpha 1 chain)
- CSRP1 (cysteine and glycine rich protein 1)
- DCP1B (decapping mRNA 1B)
- DIP2C (DIP2 acetate--CoA ligase C (putative))
- EMILIN1 (elastin microfibril interfacer 1)
- EML1 (EMAP like 1)
- FBXL22 (F-box and leucine rich repeat protein 22)
- FOXF1 (forkhead box F1)
- FOXP2 (forkhead box P2)
- FZD7 (frizzled class receptor 7)
- GDNF (glial cell derived neurotrophic factor)
- GJC1 (gap junction protein gamma 1)
- GLI3 (GLI family zinc finger 3)
- GLP2R (glucagon like peptide 2 receptor)
- GREM2 (gremlin 2, DAN family BMP antagonist)
- HAND1 (heart and neural crest derivatives expressed 1)
- HAND2 (heart and neural crest derivatives expressed 2)
- HDAC4 (histone deacetylase 4)
- HLX (H2.0 like homeobox)
- HMCN2 (hemicentin 2)
- HOXA10 (homeobox A10)
- HOXA13 (homeobox A13)
- HOXB3 (homeobox B3)
- HOXB4 (homeobox B4)
- HOXD10 (homeobox D10)
- HOXD11 (homeobox D11)
- HOXD12 (homeobox D12)
- HOXD13 (homeobox D13)
- KCNMA1 (potassium calcium-activated channel subfamily M alpha 1)
- KCNQ4 (potassium voltage-gated channel subfamily Q member 4)
- KIZ (kizuna centrosomal protein)
- KLHL23 (kelch like family member 23)
- KLHL5 (kelch like family member 5)
- LBR (lamin B receptor)
- LIMS2 (LIM zinc finger domain containing 2)
- LIPI (lipase I)
- LRCH2 (leucine rich repeats and calponin homology domain containing 2)
- LRIG1 (leucine rich repeats and immunoglobulin like domains 1)
- LRRC3 (leucine rich repeat containing 3)
- MAB21L2 (mab-21 like 2)
- MASP1 (MBL associated serine protease 1)
- MID1 (midline 1)
- MRGPRF (MAS related GPR family member F)
- MYH11 (myosin heavy chain 11)
- MYLK (myosin light chain kinase)
- NKX2-3 (NK2 homeobox 3)
- NKX3-2 (NK3 homeobox 2)
- NRP2 (neuropilin 2)
- NT5DC3 (5'-nucleotidase domain containing 3)
- NTSR1 (neurotensin receptor 1)
- NXN (nucleoredoxin)
- PBX3 (PBX homeobox 3)
- PDE3B (phosphodiesterase 3B)
- PDZRN4 (PDZ domain containing ring finger 4)
- PGM5 (phosphoglucomutase 5)
- PHOX2B (paired like homeobox 2B)
- PLA2G2C (phospholipase A2 group IIC)
- PLA2G4A (phospholipase A2 group IVA)
- PLEKHO1 (pleckstrin homology domain containing O1)
- PNCK (pregnancy up-regulated nonubiquitous CaM kinase)
- PTBP2 (polypyrimidine tract binding protein 2)
- PTCHD1 (patched domain containing 1)
- PTGFRN (prostaglandin F2 receptor inhibitor)
- PTGS1 (prostaglandin-endoperoxide synthase 1)
- RAB23 (RAB23, member RAS oncogene family)
- RAP1A (RAP1A, member of RAS oncogene family)
- RNF150 (ring finger protein 150)
- ROR2 (ROR family WNT receptor 2)
- RPRM (reprimo, TP53 dependent G2 arrest mediator homolog)
- RSPO2 (R-spondin 2)
- SAXO6 (stabilizer of axonemal microtubules 6)
- SEMA3A (semaphorin 3A)
- SLC4A7 (solute carrier family 4 member 7)
- SMTN (smoothelin)
- SPOP (speckle type BTB/POZ protein)
- STON1 (stonin 1)
- STON1-GTF2A1L (STON1-GTF2A1L readthrough)
- SYDE2 (synapse defective Rho GTPase homolog 2)
- TACR2 (tachykinin receptor 2)
- TBC1D1 (TBC1 domain family member 1)
- TEAD3 (TEA domain transcription factor 3)
- TES (testin LIM domain protein)
- TIPE1 (TNF alpha induced protein 8 like 1)
- TMEM35A (transmembrane protein 35A)
- TMTC2 (transmembrane O-mannosyltransferase targeting cadherins 2)
- TSPAN2 (tetraspanin 2)
- WNT9A (Wnt family member 9A)
- ZEB1 (zinc finger E-box binding homeobox 1)

Set: Colon - Sigmoid Female 40-49
